GO term: anaphase-promoting complex-dependent catabolic process
Species: Candida dubliniensis CD36
Database: Gene Ontology annotations
Description: The chemical reactions and pathways resulting in the breakdown of a protein or peptide by hydrolysis of its peptide bonds, initiated by the covalent attachment of ubiquitin, with ubiquitin-protein ligation catalyzed by the anaphase-promoting complex, and mediated by the proteasome.
Identifier: GO:0031145
Synonyms: anaphase-promoting complex-dependent proteasomal ubiquitin-dependent protein breakdown; anaphase-promoting complex-dependent proteasomal ubiquitin-dependent protein catabolic process; anaphase-promoting complex-dependent proteasomal ubiquitin-dependent protein catabolism; anaphase-promoting complex-dependent proteasomal ubiquitin-dependent protein degradation; APC-dependent proteasomal ubiquitin-dependent protein catabolic process; APC-dependent proteasomal ubiquitin-dependent protein catabolism
Parent terms: is a proteasome-mediated ubiquitin-dependent protein catabolic process
Aspect: biological process
Evidence codes: IEA electronic annotation

Genes annotated directly: acts upstream of or within, IEA (5):
- CD36_28630 (uncharacterized protein)
- CD36_62490 (uncharacterized protein)
- CD36_84840 (uncharacterized protein)
- CDC4 (SCF ubiquitin ligase complex subunit)
- CDH1 (Cdh1p)
